# asparagine biosynthesis I

Organism: Mus musculus
Source: MouseCyc, ConsensusPathDB

Genes (2):
- Asns (asparagine synthetase)
- Asnsd1 (asparagine synthetase domain containing 1)
